Gene list: TG(22:4(7Z,10Z,13Z,16Z)/20:3(5Z,8Z,11Z)/20:4(8Z,11Z,14Z,17Z))
Species: Homo sapiens
Database: Harmonizome dataset HMDB Metabolites of Enzymes
Link: http://www.hmdb.ca/metabolites/HMDB54752
Set type: metabolite
Association: protein-metabolite associations by manual literature curation
Measurement: association by literature curation

Genes (34):
APOE, CPT2, LIPA, APOA1, APOB, PNPLA3, LIPG, MGLL, APOA4, CPT1A, CES1, CETP, MOGAT2, PNPLA4, SLC27A1, PNLIPRP2, P4HB, MOGAT3, DGAT1, DGAT2, PNLIPRP1, CPT1B, LIPC, CEL, MOGAT1,
LIPE, MTTP, APOA5, APOC3, CD36, PNLIP, LPL, PLB1, LIPF
